bZIP68 (AT1G32150) (part 1 of 3)
Arabidopsis thaliana, AGRIS AtRegNet

DAP-seq targets, PMID 27203113 (6966):
4CL1, 4CL8, 5PTASE13, A/N-InvB, A/N-InvC, AAE1, AAE11, AAE13, AAE14, AAE17, AAE2, AAE3, AAE5, AAE7, AAH, AAP2, AAP7, AATP1, ABA1, ABC4, ABCA11, ABCA8, ABCA9, ABCB14, ABCB15,
ABCB19, ABCB21, ABCB23, ABCB24, ABCB27, ABCB28, ABCB29, ABCB3, ABCB6, ABCC13, ABCC14, ABCC4, ABCC5, ABCE1, ABCE2, ABCF1, ABCF2, ABCF5, ABCG1, ABCG11, ABCG16, ABCG18, ABCG25, ABCG26, ABCG31,
ABCG34, ABCG37, ABCG38, ABCG43, ABCG7, ABCG8, ABCI10, ABCI14, ABCI19, ABCI21, ABF1, ABF3, ABI2, ABI3, ABI4, ABI5, ABIL1, ABR1, ACA.l, ACA2, ACA8, ACAT2, ACBP1, ACC2, ACD1,
ACD1-LIKE, ACD2, ACD6, ACDO1, ACHT4, ACHT5, ACI1, ACO3, ACR1, ACR12, ACR5, ACR6, ACR7, ACR8, ACR9, ACS2, ACS6, ACS7, ACT12, ACT7, ACT9, ACX1, ACX2, ACX4, ACYB-2,
ADA2A, ADAP, ADC2, ADF3, ADH1, ADK, ADSS, ADT4, ADT5, AE7, AER, AFH1, AFP1, AFP2, AFP3, AFR, AG, AGB1, AGC2-1, AGD7, AGD9, AGF1, AGF2, AGL104, AGL19,
AGL21, AGL26, AGL33, AGL41, AGL44, AGL6, AGL67, AGL91, AGL95, AGL99, AGO1, AGO3, AGP1, AGP10, AGP2, AGP24, AGP3, AGP4, AGP7, AGP9, AGT, AGT2, AGT3, AGY1, AHG1,
AHL18, AHL19, AHL22, AIG2L, AIL6, AIL7, AIR12, AIRP2, AK-HSDH I, AK-HSDH II, AK3, AKN2, AL3, ALB3, ALDH10A9, ALDH22A1, ALDH2B7, ALDH2C4, ALDH3H1, ALDH3I1, ALDH5F1, ALDH6B2, ALE1, ALF4, ALG10,
ALMT12, ALP, ALPHA DOX2, ALPHA-VPE, ALS3, ALY1, ALY2, ALY3, AMR1, AMSH1, AMT1;1, AMT1;2, AMT1;3, AMY3, AN3, ANAC026, ANAC087, ANK, ANNAT1, ANNAT3, ANT1, ANTR2, ANX2, AO1, AOC3,
AOX1A, AOX1D, AOX2, AP2, APG1, APG10, APK2B, APO3, APR1, APRR2, APS1, APT2, AQI, ARA-2, ARA12, ARA6, ARABIDILLO-2, ARAC1, ARAD2, ARC5, ARCK1, ARD4, ARF1, ARF19, ARF2,
ARF3, ARF6, ARI6, ARIA, ARL1, ARLA1C, ARO2, ARO3, ARP, ARP6, ARP8, arpc2b, ARPC3, ARR4, ARR9, AS1, ASA1, ASE3, ASG1, ASG3, ASG4, ASG7, ASIL2, ASL1, ASL15,
ASML2, ASP3, ASPGA1, ASPGB1, AST91, ASY2, AT-HSFA7B, AT1G01240, AT1G01250, AT1G01305, AT1G01320, AT1G01390, AT1G01400, AT1G01450, AT1G01453, AT1G01471, AT1G01490, AT1G01500, AT1G01570, AT1G01630, AT1G01670, AT1G01710, AT1G01830, AT1G01910, AT1G01930,
AT1G01980, AT1G02020, AT1G02030, AT1G02040, AT1G02070, AT1G02074, AT1G02110, AT1G02228, AT1G02391, AT1G02460, AT1G02550, AT1G02575, AT1G02630, AT1G02650, AT1G02660, AT1G02670, AT1G02700, AT1G02810, AT1G02813, AT1G02816, AT1G02960, AT1G03030, AT1G03050, AT1G03070, AT1G03270,
AT1G03290, AT1G03440, AT1G03520, AT1G03700, AT1G03710, AT1G03730, AT1G03890, AT1G04000, AT1G04040, AT1G04140, AT1G04290, AT1G04320, AT1G04360, AT1G04445, AT1G04501, AT1G04560, AT1G04660, AT1G04680, AT1G04700, AT1G04770, AT1G04778, AT1G04985, AT1G05040, AT1G05170, AT1G05220,
AT1G05370, AT1G05380, AT1G05510, AT1G05520, AT1G05660, AT1G05785, AT1G05805, AT1G05870, AT1G05910, AT1G05950, AT1G06020, AT1G06148, AT1G06500, AT1G06540, AT1G06560, AT1G06690, AT1G06980, AT1G07030, AT1G07050, AT1G07080, AT1G07175, AT1G07210, AT1G07280, AT1G07310, AT1G07400,
AT1G07440, AT1G07500, AT1G07580, AT1G07590, AT1G07650, AT1G07795, AT1G07820, AT1G07850, AT1G07870, AT1G07920, AT1G07985, AT1G08170, AT1G08180, AT1G08210, AT1G08340, AT1G09130, AT1G09195, AT1G09260, AT1G09280, AT1G09460, AT1G09480, AT1G09483, AT1G09520, AT1G09600, AT1G09620,
AT1G09730, AT1G09750, AT1G09812, AT1G09980, AT1G10000, AT1G10020, AT1G10090, AT1G10150, AT1G10220, AT1G10310, AT1G10350, AT1G10380, AT1G10400, AT1G10530, AT1G10650, AT1G10865, AT1G10990, AT1G11010, AT1G11030, AT1G11050, AT1G11070, AT1G11090, AT1G11145, AT1G11210, AT1G11220,
AT1G11230, AT1G11362, AT1G11380, AT1G11480, AT1G11670, AT1G11700, AT1G11860, AT1G11920, AT1G11930, AT1G11940, AT1G11970, AT1G12030, AT1G12050, AT1G12070, AT1G12080, AT1G12130, AT1G12250, AT1G12340, AT1G12423, AT1G12451, AT1G12470, AT1G12500, AT1G12570, AT1G12600, AT1G12630,
AT1G12810, AT1G12830, AT1G12850, AT1G12990, AT1G13050, AT1G13370, AT1G13605, AT1G13609, AT1G13635, AT1G13640, AT1G13670, AT1G13820, AT1G13930, AT1G14010, AT1G14040, AT1G14120, AT1G14160, AT1G14200, AT1G14330, AT1G14345, AT1G14430, AT1G14490, AT1G14580, AT1G14640, AT1G14642,
AT1G14710, AT1G14730, AT1G14890, AT1G14940, AT1G14950, AT1G15002, AT1G15045, AT1G15140, AT1G15165, AT1G15175, AT1G15190, AT1G15240, AT1G15290, AT1G15320, AT1G15330, AT1G15450, AT1G15560, AT1G15670, AT1G15740, AT1G15800, AT1G16025, AT1G16270, AT1G16500, AT1G16510, AT1G16520,
AT1G16560, AT1G16630, AT1G16740, AT1G16800, AT1G16850, AT1G17345, AT1G17360, AT1G17400, AT1G17430, AT1G17500, AT1G17510, AT1G17615, AT1G17630, AT1G17820, AT1G17940, AT1G18090, AT1G18120, AT1G18160, AT1G18170, AT1G18280, AT1G18310, AT1G18360, AT1G18460, AT1G18610, AT1G18700,
AT1G18720, AT1G18740, AT1G18773, AT1G18810, AT1G18900, AT1G18940, AT1G18950, AT1G19000, AT1G19020, AT1G19030, AT1G19140, AT1G19190, AT1G19210, AT1G19230, AT1G19310, AT1G19320, AT1G19330, AT1G19394, AT1G19400, AT1G19490, AT1G19530, AT1G19540, AT1G19560, AT1G19650, AT1G19660,
AT1G19680, AT1G19710, AT1G19740, AT1G19835, AT1G19840, AT1G19860, AT1G19880, AT1G19900, AT1G19930, AT1G19970, AT1G20030, AT1G20070, AT1G20110, AT1G20180, AT1G20230, AT1G20270, AT1G20390, AT1G20480, AT1G20500, AT1G20760, AT1G20816, AT1G20823, AT1G20875, AT1G20890, AT1G20925,
AT1G20940, AT1G20950, AT1G20967, AT1G20990, AT1G21000, AT1G21010, AT1G21050, AT1G21065, AT1G21090, AT1G21160, AT1G21320, AT1G21326, AT1G21380, AT1G21400, AT1G21440, AT1G21475, AT1G21490, AT1G21510, AT1G21590, AT1G21651, AT1G21670, AT1G21680, AT1G21770, AT1G21790, AT1G21830,
AT1G21940, AT1G21950, AT1G21975, AT1G22060, AT1G22110, AT1G22180, AT1G22320, AT1G22330, AT1G22403, AT1G22430, AT1G22470, AT1G22490, AT1G22510, AT1G22600, AT1G22690, AT1G22750, AT1G22767, AT1G22800, AT1G22810, AT1G22850, AT1G22870, AT1G22930, AT1G22970, AT1G23037, AT1G23040,
AT1G23052, AT1G23070, AT1G23170, AT1G23200, AT1G23205, AT1G23220, AT1G23240, AT1G23300, AT1G23340, AT1G23390, AT1G23440, AT1G23520, AT1G23710, AT1G23830, AT1G23880, AT1G23980, AT1G24010, AT1G24095, AT1G24130, AT1G24256, AT1G24265, AT1G24350, AT1G24370, AT1G24405, AT1G24480,
AT1G24530, AT1G24580, AT1G25300, AT1G25360, AT1G25390, AT1G25400, AT1G25422, AT1G25460, AT1G25500, AT1G25510, AT1G25530, AT1G25550, AT1G25570, AT1G26130, AT1G26160, AT1G26270, AT1G26290, AT1G26350, AT1G26380, AT1G26390, AT1G26400, AT1G26410, AT1G26450, AT1G26580, AT1G26665,
AT1G26690, AT1G26773, AT1G26790, AT1G26800, AT1G26930, AT1G26940, AT1G27000, AT1G27030, AT1G27050, AT1G27090, AT1G27100, AT1G27150, AT1G27285, AT1G27330, AT1G27350, AT1G27420, AT1G27461, AT1G27470, AT1G27560, AT1G27590, AT1G27620, AT1G27670, AT1G27671, AT1G27710, AT1G27860,
AT1G27930, AT1G27990, AT1G28020, AT1G28030, AT1G28080, AT1G28135, AT1G28281, AT1G28390, AT1G28395, AT1G28540, AT1G28630, AT1G28640, AT1G28680, AT1G28700, AT1G28720, AT1G28815, AT1G29030, AT1G29180, AT1G29195, AT1G29310, AT1G29355, AT1G29380, AT1G29465, AT1G29470, AT1G29560,
AT1G29640, AT1G29660, AT1G29870, AT1G30020, AT1G30160, AT1G30180, AT1G30190, AT1G30240, AT1G30320, AT1G30430, AT1G30440, AT1G30455, AT1G30473, AT1G30640, AT1G30660, AT1G30690, AT1G30700, AT1G30720, AT1G30730, AT1G30740, AT1G30820, AT1G30990, AT1G31030, AT1G31100, AT1G31150,
AT1G31166, AT1G31240, AT1G31270, AT1G31310, AT1G31670, AT1G32120, AT1G32160, AT1G32172, AT1G32190, AT1G32250, AT1G32390, AT1G32410, AT1G32415, AT1G32460, AT1G32585, AT1G32710, AT1G32880, AT1G32890, AT1G32910, AT1G32970, AT1G32975, AT1G33102, AT1G33110, AT1G33170, AT1G33420,
AT1G33450, AT1G33530, AT1G33590, AT1G33600, AT1G33610, AT1G33612, AT1G33670, AT1G33785, AT1G34040, AT1G34060, AT1G34100, AT1G34160, AT1G34220, AT1G34250, AT1G34340, AT1G34420, AT1G34520, AT1G34580, AT1G34630, AT1G34904, AT1G35030, AT1G35210, AT1G35220, AT1G35250, AT1G35255,
AT1G35360, AT1G35450, AT1G35516, AT1G35560, AT1G35690, AT1G35745, AT1G35780, AT1G35980, AT1G35995, AT1G36035, AT1G36070, AT1G36105, AT1G36150, AT1G36185, AT1G36210, AT1G36430, AT1G36440, AT1G36450, AT1G36595, AT1G36650, AT1G36720, AT1G36730, AT1G36732, AT1G36800, AT1G36880,
AT1G36925, AT1G36960, AT1G36990, AT1G37030, AT1G37050, AT1G37080, AT1G38149, AT1G38185, AT1G40101, AT1G40470, AT1G41750, AT1G41760, AT1G41790, AT1G41810, AT1G41840, AT1G41930, AT1G42420, AT1G42430, AT1G42440, AT1G42450, AT1G42480, AT1G42530, AT1G42655, AT1G42705, AT1G42888,
AT1G43030, AT1G43150, AT1G43300, AT1G43502, AT1G43580, AT1G43590, AT1G43680, AT1G43690, AT1G43820, AT1G43886, AT1G43897, AT1G43910, AT1G44000, AT1G44050, AT1G44080, AT1G44382, AT1G44510, AT1G44542, AT1G44608, AT1G44820, AT1G44830, AT1G45020, AT1G45063, AT1G45110, AT1G45160,
AT1G45170, AT1G45688, AT1G45760, AT1G46554, AT1G46840, AT1G47300, AT1G47317, AT1G47320, AT1G47370, AT1G47395, AT1G47400, AT1G47405, AT1G47410, AT1G47470, AT1G47530, AT1G47565, AT1G47570, AT1G47655, AT1G47660, AT1G47860, AT1G47970, AT1G47980, AT1G48095, AT1G48100, AT1G48120,
AT1G48210, AT1G48220, AT1G48290, AT1G48400, AT1G48405, AT1G48510, AT1G48610, AT1G48720, AT1G48750, AT1G48840, AT1G48860, AT1G48953, AT1G48960, AT1G49000, AT1G49032, AT1G49310, AT1G49330, AT1G49450, AT1G49490, AT1G49560, AT1G49570, AT1G49830, AT1G49870, AT1G49920, AT1G49952,
AT1G49960, AT1G49990, AT1G50040, AT1G50100, AT1G50380, AT1G50450, AT1G50575, AT1G50650, AT1G50732, AT1G50880, AT1G50890, AT1G50910, AT1G51090, AT1G51120, AT1G51355, AT1G51400, AT1G51405, AT1G51550, AT1G51560, AT1G51730, AT1G52000, AT1G52050, AT1G52130, AT1G52140, AT1G52220,
AT1G52320, AT1G52330, AT1G52347, AT1G52415, AT1G52510, AT1G52560, AT1G52565, AT1G52590, AT1G52615, AT1G52800, AT1G52855, AT1G52905, AT1G52990, AT1G53025, AT1G53163, AT1G53180, AT1G53200, AT1G53340, AT1G53400, AT1G53560, AT1G53600, AT1G53620, AT1G53790, AT1G53970, AT1G54035,
AT1G54095, AT1G54200, AT1G54240, AT1G54310, AT1G54355, AT1G54440, AT1G54500, AT1G54640, AT1G54740, AT1G54850, AT1G54870, AT1G54923, AT1G54930, AT1G54955, AT1G55045, AT1G55152, AT1G55260, AT1G55265, AT1G55360, AT1G55365, AT1G55410, AT1G55430, AT1G55440, AT1G55550, AT1G55690,
AT1G55700, AT1G55820, AT1G56050, AT1G56090, AT1G56100, AT1G56145, AT1G56180, AT1G56190, AT1G56210, AT1G56220, AT1G56300, AT1G56460, AT1G56480, AT1G56500, AT1G56540, AT1G56555, AT1G56620, AT1G56660, AT1G56675, AT1G56710, AT1G57540, AT1G57590, AT1G57600, AT1G57790, AT1G57850,
AT1G57860, AT1G58037, AT1G58050, AT1G58060, AT1G58230, AT1G58248, AT1G58390, AT1G58410, AT1G58590, AT1G59630, AT1G59710, AT1G59740, AT1G59860, AT1G59880, AT1G59950, AT1G59970, AT1G60020, AT1G60060, AT1G60200, AT1G60370, AT1G60380, AT1G60590, AT1G60840, AT1G60990, AT1G61080,
AT1G61240, AT1G61260, AT1G61370, AT1G61420, AT1G61590, AT1G61620, AT1G61667, AT1G61690, AT1G61780, AT1G61795, AT1G61890, AT1G61900, AT1G61970, AT1G62030, AT1G62181, AT1G62305, AT1G62370, AT1G62420, AT1G62422, AT1G62480, AT1G62510, AT1G62870, AT1G63040, AT1G63240, AT1G63290,
AT1G63420, AT1G63720, AT1G63750, AT1G63770, AT1G63810, AT1G63835, AT1G63860, AT1G63950, AT1G64020, AT1G64050, AT1G64065, AT1G64250, AT1G64255, AT1G64270, AT1G64290, AT1G64380, AT1G64385, AT1G64470, AT1G64530, AT1G64580, AT1G64600, AT1G64618, AT1G64620, AT1G64700, AT1G64710,
AT1G65090, AT1G65120, AT1G65240, AT1G65270, AT1G65280, AT1G65485, AT1G65830, AT1G66020, AT1G66130, AT1G66180, AT1G66190, AT1G66480, AT1G66553, AT1G66630, AT1G66760, AT1G66890, AT1G67120, AT1G67310, AT1G67340, AT1G67360, AT1G67365, AT1G67420, AT1G67480, AT1G67580, AT1G67700,
AT1G67750, AT1G67785, AT1G67850, AT1G67856, AT1G67865, AT1G67900, AT1G67920, AT1G68180, AT1G68300, AT1G68350, AT1G68360, AT1G68430, AT1G68440, AT1G68470, AT1G68490, AT1G68500, AT1G68526, AT1G68552, AT1G68620, AT1G68650, AT1G68710, AT1G68810, AT1G69020, AT1G69030, AT1G69070,
AT1G69080, AT1G69150, AT1G69210, AT1G69252, AT1G69460, AT1G69480, AT1G69570, AT1G69610, AT1G69760, AT1G69800, AT1G69860, AT1G69890, AT1G69900, AT1G69910, AT1G70050, AT1G70200, AT1G70209, AT1G70250, AT1G70280, AT1G70420, AT1G70480, AT1G70505, AT1G70550, AT1G70570, AT1G70590,
AT1G70640, AT1G70720, AT1G70750, AT1G70780, AT1G70782, AT1G70870, AT1G70949, AT1G71000, AT1G71015, AT1G71080, AT1G71110, AT1G71210, AT1G71350, AT1G71360, AT1G71420, AT1G71450, AT1G71480, AT1G71695, AT1G71710, AT1G71840, AT1G71850, AT1G71980, AT1G72010, AT1G72030, AT1G72070,
AT1G72100, AT1G72110, AT1G72140, AT1G72180, AT1G72190, AT1G72200, AT1G72290, AT1G72350, AT1G72390, AT1G72410, AT1G72480, AT1G72500, AT1G72510, AT1G72550, AT1G72760, AT1G72790, AT1G72800, AT1G72820, AT1G72840, AT1G72880, AT1G72960, AT1G73020, AT1G73110, AT1G73120, AT1G73160,
AT1G73170, AT1G73390, AT1G73480, AT1G73570, AT1G73580, AT1G73620, AT1G73850, AT1G73860, AT1G73875, AT1G73885, AT1G73920, AT1G74250, AT1G74290, AT1G74300, AT1G74448, AT1G74730, AT1G74780, AT1G74840, AT1G74929, AT1G75000, AT1G75060, AT1G75090, AT1G75163, AT1G75170, AT1G75210,
AT1G75388, AT1G75490, AT1G75530, AT1G75560, AT1G75590, AT1G75600, AT1G75620, AT1G75640, AT1G75710, AT1G75730, AT1G75740, AT1G75760, AT1G75770, AT1G75800, AT1G75810, AT1G75960, AT1G76000, AT1G76050, AT1G76185, AT1G76210, AT1G76240, AT1G76290, AT1G76440, AT1G76570, AT1G76580,
AT1G76600, AT1G76720, AT1G76870, AT1G76878, AT1G76920, AT1G76940, AT1G76954, AT1G76980, AT1G77145, AT1G77220, AT1G77250, AT1G77280, AT1G77290, AT1G77370, AT1G77520, AT1G77620, AT1G77640, AT1G77746, AT1G77780, AT1G77800, AT1G77810, AT1G77855, AT1G77960, AT1G78020, AT1G78040,
AT1G78070, AT1G78140, AT1G78150, AT1G78230, AT1G78250, AT1G78280, AT1G78400, AT1G78450, AT1G78500, AT1G78790, AT1G78820, AT1G78910, AT1G78990, AT1G78995, AT1G79150, AT1G79160, AT1G79420, AT1G79520, AT1G79570, AT1G79630, AT1G79780, AT1G80000, AT1G80120, AT1G80230, AT1G80380,
AT1G80400, AT1G80440, AT1G80530, AT1G80540, AT1G80555, AT1G80570, AT1G80610, AT1G80850, AT2G01023, AT2G01031, AT2G01080, AT2G01275, AT2G01300, AT2G01410, AT2G01440, AT2G01550, AT2G01580, AT2G01600, AT2G01610, AT2G01690, AT2G01820, AT2G01900, AT2G01913, AT2G01990, AT2G02400,
AT2G02640, AT2G02830, AT2G02960, AT2G03000, AT2G03040, AT2G03080, AT2G03110, AT2G03240, AT2G03250, AT2G03470, AT2G03500, AT2G03570, AT2G03700, AT2G03740, AT2G03750, AT2G03810, AT2G03937, AT2G03940, AT2G03980, AT2G04066, AT2G04080, AT2G04190, AT2G04500, AT2G04680, AT2G04845,
AT2G04865, AT2G04870, AT2G05010, AT2G05133, AT2G05160, AT2G05185, AT2G05290, AT2G05430, AT2G05435, AT2G05450, AT2G05550, AT2G05580, AT2G05647, AT2G05680, AT2G05690, AT2G05730, AT2G05765, AT2G05770, AT2G05790, AT2G05800, AT2G05820, AT2G05845, AT2G05970, AT2G06025, AT2G06040,
AT2G06180, AT2G06460, AT2G06500, AT2G06560, AT2G06822, AT2G06845, AT2G06908, AT2G06980, AT2G07000, AT2G07070, AT2G07100, AT2G07150, AT2G07170, AT2G07200, AT2G07230, AT2G07240, AT2G07365, AT2G07395, AT2G07570, AT2G07580, AT2G07590, AT2G07730, AT2G07880, AT2G09589, AT2G09990,
AT2G10030, AT2G10210, AT2G10240, AT2G10265, AT2G10300, AT2G10330, AT2G10510, AT2G10520, AT2G10537, AT2G10540, AT2G10605, AT2G10617, AT2G10802, AT2G10860, AT2G10970, AT2G10975, AT2G10990, AT2G11020, AT2G11140, AT2G11190, AT2G11235, AT2G11350, AT2G11530, AT2G11610, AT2G11730,
AT2G11852, AT2G11880, AT2G11910, AT2G12000, AT2G12190, AT2G12400, AT2G12650, AT2G12660, AT2G12720, AT2G12730, AT2G12920, AT2G12935, AT2G13080, AT2G13115, AT2G13143, AT2G13146, AT2G13150, AT2G13230, AT2G13274, AT2G13410, AT2G13440, AT2G13450, AT2G13460, AT2G13463, AT2G13469,
AT2G13510, AT2G13720, AT2G13910, AT2G13970, AT2G13975, AT2G14080, AT2G14247, AT2G14335, AT2G14370, AT2G14378, AT2G14420, AT2G14430, AT2G14510, AT2G14550, AT2G14570, AT2G14595, AT2G14640, AT2G14796, AT2G14830, AT2G14840, AT2G14878, AT2G14940, AT2G14950, AT2G15017, AT2G15020,
AT2G15029, AT2G15260, AT2G15320, AT2G15360, AT2G15380, AT2G15410, AT2G15555, AT2G15630, AT2G15690, AT2G15695, AT2G15740, AT2G15815, AT2G16190, AT2G16220, AT2G16240, AT2G16365, AT2G16450, AT2G16490, AT2G16676, AT2G16760, AT2G16860, AT2G16890, AT2G17020, AT2G17050, AT2G17115,
AT2G17295, AT2G17300, AT2G17305, AT2G17490, AT2G17500, AT2G17590, AT2G17670, AT2G17680, AT2G17705, AT2G17850, AT2G17860, AT2G17880, AT2G17920, AT2G17940, AT2G17960, AT2G18010, AT2G18090, AT2G18193, AT2G18220, AT2G18240, AT2G18340, AT2G18360, AT2G18540, AT2G18560, AT2G18570,
AT2G18670, AT2G18690, AT2G18750, AT2G18820, AT2G18876, AT2G18980, AT2G19130, AT2G19210, AT2G19320, AT2G19400, AT2G19410, AT2G19460, AT2G19540, AT2G19755, AT2G19790, AT2G19802, AT2G19803, AT2G19806, AT2G19890, AT2G19930, AT2G20080, AT2G20250, AT2G20270, AT2G20298, AT2G20400,
AT2G20470, AT2G20605, AT2G20670, AT2G20690, AT2G20724, AT2G20760, AT2G20780, AT2G20784, AT2G20790, AT2G21030, AT2G21130, AT2G21237, AT2G21300, AT2G21350, AT2G21430, AT2G21440, AT2G21510, AT2G21570, AT2G21720, AT2G21780, AT2G21810, AT2G21820, AT2G21830, AT2G21905, AT2G21960,
AT2G21990, AT2G22080, AT2G22145, AT2G22155, AT2G22241, AT2G22335, AT2G22426, AT2G22460, AT2G22510, AT2G22590, AT2G22600, AT2G22790, AT2G22805, AT2G22880, AT2G22900, AT2G23060, AT2G23118, AT2G23171, AT2G23200, AT2G23390, AT2G23400, AT2G23440, AT2G23690, AT2G23755, AT2G23790,
AT2G23870, AT2G23880, AT2G24020, AT2G24080, AT2G24130, AT2G24140, AT2G24360, AT2G24420, AT2G24440, AT2G24530, AT2G24545, AT2G24550, AT2G24580, AT2G24617, AT2G24625, AT2G24660, AT2G24760, AT2G24960, AT2G25015, AT2G25150, AT2G25260, AT2G25280, AT2G25312, AT2G25330, AT2G25390,
AT2G25430, AT2G25460, AT2G25520, AT2G25530, AT2G25605, AT2G25625, AT2G25640, AT2G25690, AT2G25697, AT2G25720, AT2G25760, AT2G25770, AT2G25790, AT2G25890, AT2G25920, AT2G25964, AT2G26355, AT2G26380, AT2G26511, AT2G26520, AT2G26695, AT2G26720, AT2G26780, AT2G26940, AT2G27060,
AT2G27080, AT2G27090, AT2G27180, AT2G27229, AT2G27240, AT2G27310, AT2G27320, AT2G27340, AT2G27420, AT2G27440, AT2G27590, AT2G27670, AT2G27700, AT2G27940, AT2G27950, AT2G28060, AT2G28080, AT2G28140, AT2G28200, AT2G28330, AT2G28390, AT2G28401, AT2G28480, AT2G28540, AT2G28720,
AT2G28730, AT2G28780, AT2G28790, AT2G28810, AT2G28870, AT2G28920, AT2G28940, AT2G28960, AT2G28970, AT2G28980, AT2G29070, AT2G29210, AT2G29220, AT2G29300, AT2G29310, AT2G29500, AT2G29590, AT2G29660, AT2G29670, AT2G29710, AT2G29860, AT2G30000, AT2G30032, AT2G30050, AT2G30090,
AT2G30100, AT2G30105, AT2G30150, AT2G30230, AT2G30540, AT2G30550, AT2G30560, AT2G30600, AT2G30700, AT2G30740, AT2G30766, AT2G30820, AT2G30930, AT2G30945, AT2G31050, AT2G31130, AT2G31271, AT2G31290, AT2G31520, AT2G31585, AT2G31670, AT2G31790, AT2G31810, AT2G31820, AT2G31940,
AT2G32020, AT2G32160, AT2G32170, AT2G32200, AT2G32210, AT2G32275, AT2G32295, AT2G32320, AT2G32360, AT2G32415, AT2G32430, AT2G32910, AT2G33160, AT2G33180, AT2G33250, AT2G33350, AT2G33490, AT2G33630, AT2G33650, AT2G33680, AT2G33705, AT2G33830, AT2G34010, AT2G34060, AT2G34330,
AT2G34360, AT2G34450, AT2G34540, AT2G34590, AT2G34620, AT2G34740, AT2G34950, AT2G34990, AT2G35030, AT2G35050, AT2G35260, AT2G35470, AT2G35605, AT2G35795, AT2G35810, AT2G35840, AT2G35859, AT2G35880, AT2G35910, AT2G36030, AT2G36090, AT2G36200, AT2G36220, AT2G36261, AT2G36320,
AT2G36355, AT2G36430, AT2G36470, AT2G36571, AT2G36580, AT2G36630, AT2G36670, AT2G36680, AT2G36690, AT2G36940, AT2G36950, AT2G36970, AT2G37020, AT2G37190, AT2G37290, AT2G37370, AT2G37470, AT2G37478, AT2G37480, AT2G37510, AT2G37585, AT2G37650, AT2G37660, AT2G37690, AT2G37730,
AT2G37780, AT2G37810, AT2G37820, AT2G37840, AT2G37870, AT2G37880, AT2G37980, AT2G38000, AT2G38240, AT2G38250, AT2G38260, AT2G38450, AT2G38465, AT2G38480, AT2G38600, AT2G38610, AT2G38740, AT2G38820, AT2G38840, AT2G38905, AT2G38920, AT2G38990, AT2G38995, AT2G39170, AT2G39210,
AT2G39240, AT2G39270, AT2G39280, AT2G39320, AT2G39610, AT2G39710, AT2G39851, AT2G39865, AT2G39870, AT2G39950, AT2G39960, AT2G39980, AT2G40004, AT2G40008, AT2G40050, AT2G40095, AT2G40116, AT2G40120, AT2G40230, AT2G40290, AT2G40350, AT2G40400, AT2G40420, AT2G40460, AT2G40480,
AT2G40580, AT2G40600, AT2G40640, AT2G40680, AT2G40720, AT2G40745, AT2G40770, AT2G40910, AT2G41060, AT2G41090, AT2G41160, AT2G41190, AT2G41225, AT2G41250, AT2G41312, AT2G41710, AT2G41760, AT2G41790, AT2G41800, AT2G41810, AT2G41830, AT2G41870, AT2G41950, AT2G41990, AT2G42140,
AT2G42220, AT2G42290, AT2G42350, AT2G42360, AT2G42425, AT2G42490, AT2G42560, AT2G42660, AT2G42700, AT2G42750, AT2G42760, AT2G42885, AT2G42910, AT2G42940, AT2G42970, AT2G43120, AT2G43140, AT2G43150, AT2G43180, AT2G43220, AT2G43240, AT2G43320, AT2G43340, AT2G43480, AT2G43500,
AT2G43540, AT2G43590, AT2G43610, AT2G43630, AT2G43660, AT2G43700, AT2G43795, AT2G43890, AT2G44060, AT2G44130, AT2G44230, AT2G44290, AT2G44300, AT2G44370, AT2G44400, AT2G44430, AT2G44500, AT2G44578, AT2G44660, AT2G44735, AT2G44770, AT2G44780, AT2G44920, AT2G44940, AT2G44970,
AT2G45023, AT2G45040, AT2G45220, AT2G45290, AT2G45300, AT2G45360, AT2G45380, AT2G45390, AT2G45412, AT2G45500, AT2G45540, AT2G45590, AT2G45600, AT2G45610, AT2G45630, AT2G45685, AT2G45720, AT2G45750, AT2G45820, AT2G45840, AT2G45910, AT2G46170, AT2G46290, AT2G46300, AT2G46308,
AT2G46420, AT2G46520, AT2G46535, AT2G46550, AT2G46630, AT2G46640, AT2G46780, AT2G46787, AT2G46850, AT2G46910, AT2G47150, AT2G47250, AT2G47320, AT2G47360, AT2G47370, AT2G47440, AT2G47500, AT2G47540, AT2G47560, AT2G47640, AT2G47660, AT2G47670, AT2G47690, AT2G47710, AT2G47740,
AT2G47780, AT2G47870, AT2G47890, AT2G47960, AT2G48020, AT2G48030, AT2G48130, AT2G48160, AT3G01060, AT3G01350, AT3G01380, AT3G01513, AT3G01520, AT3G01570, AT3G01820, AT3G01850, AT3G01870, AT3G01880, AT3G01890, AT3G02010, AT3G02100, AT3G02315, AT3G02340, AT3G02390, AT3G02430,
AT3G02480, AT3G02490, AT3G02530, AT3G02590, AT3G02610, AT3G02700, AT3G02960, AT3G03080, AT3G03100, AT3G03150, AT3G03160, AT3G03170, AT3G03180, AT3G03280, AT3G03320, AT3G03400, AT3G03440, AT3G03456, AT3G03550, AT3G03610, AT3G03626, AT3G03680, AT3G03726, AT3G03790, AT3G04000,
AT3G04040, AT3G04140, AT3G04170, AT3G04820, AT3G04860, AT3G05110, AT3G05260, AT3G05415, AT3G05425, AT3G05460, AT3G05600, AT3G05620, AT3G05640, AT3G05675, AT3G05835, AT3G05858, AT3G05980, AT3G06210, AT3G06410, AT3G06433, AT3G06470, AT3G06530, AT3G06570, AT3G06590, AT3G06610,
AT3G06670, AT3G06750, AT3G06770, AT3G06780, AT3G06840, AT3G06868, AT3G07120, AT3G07150, AT3G07250, AT3G07320, AT3G07340, AT3G07350, AT3G07470, AT3G07510, AT3G07940, AT3G08020, AT3G08030, AT3G08630, AT3G08650, AT3G08670, AT3G08780, AT3G08810, AT3G08885, AT3G08930, AT3G08980
